autosomal recessive spinocerebellar ataxia 26
Homo sapiens, Alliance of Genome Resources disease annotations

An autosomal recessive cerebellar ataxia that has material basis in compound heterozygous mutation in the XRCC1 gene on chromosome 19q13.

Identifier: DOID:0080260
Synonyms: SCAR26
Parent terms: is a autosomal recessive cerebellar ataxia
Evidence codes: IAGP association of genotype and phenotype

Associated genes (1):
- XRCC1 (X-ray repair cross complementing 1): implicated, IAGP
